Organism: Homo sapiens
Source: ChEA3 tissue library, skin
Content: genes co-expressed with the factor in samples of this tissue

Co-expressed genes (300):
RP11-10I6.2, NDUFB4P3, KRT18P56, ZNF37CP, AL357140.1, RP1-152L7.9, RP11-864J10.2, RP11-106J23.1, RP11-266L9.1, AC002310.10, HSPA8P19, WBP2NL, RP11-51C14.1, AP006285.1, AP006285.2, RP11-566K19.12, CTC-428G20.1, CFAP300, YWHAQP5, PSMA2P1, AC110926.4, RP11-572F4.1, ZNF829, LINC03042, SLC51B,
MORF4L1P6, LILRA2, BCL2L15, RPS6P20, SVOP, ZNF382, FRRS1L, RP11-809N15.3, RP11-229P13.2, MSANTD1, PPP5D1P, RP11-624J6.2, HAMP, ABHD1, RP11-158O16.1, CYP3A43, TPTE2P2, ASB18, LRRC37A9P, RP11-77H9.1, NLRP12, PSPN, AC016712.1, ATP1A4, IFT25,
MTCO1P25, AC019109.1, AC008746.5, CFAP97D1, ZNF843, C1orf167, TCF23, TAF8, PDCD6IPP2, PLEKHD1, SCN11A, ZNF665, GSTT4, AC111200.2, TPT1P13, NMUR1, ADGRD2, CYP1A2, SLC36A2, GP2, NOS2P3, NUDT19, UNGP1, APOC1P1, CATSPERG,
CATIP, FFAR4, RP11-278L15.3, KCNA7, RTN3P1, ONECUT3, RP11-333E13.4, RNFT1, KCNK3, KCNG4, DMBT1L1, ZNF169, POLN, FAM153CP, CLEC4C, MYT1L, MEIS1, RP11-58E21.1, CCDC198, SULT2A1, ACOXL, TERB1, C6orf163, LRRD1, DGKB,
RP11-124D2.7, AGXT, CTC-543D15.1, RP11-483G21.3, NPFFR1, USHBP1, ZNF969P, PDE4C, CTC-281F24.3, MTND4P30, CYP17A1, RP11-390M11.1, GOLGA6L22, KCTD19, RP11-339B9.1, ADRA1A, PABPC1P3, PRR27, NOTO, SPIB, BNIP3P37, TTC16, ANKRD62, RP11-144L1.8, RHBG,
RP11-804M7.1, NR1I3, RP11-586D19.1, FCRL2, RFTN2, MDS2, CTD-2521M24.4, RP11-208P4.1, PDE6B, PABPC1P11, AC009967.3, SLC26A8, CLNK, FNDC5, CD160, ZNF835, MRPS17P1, F2RL3, RP11-362F19.2, CYP8B1, CTRC, IYD, DAND5, RP11-648O15.1, TMEM191C,
RP1-102E24.9, MEFV, AP4S1, MPIG6B, SLC52A1, CIROZ, TMEM266, U82670.9, TSLIG1, HSD17B13, ARL11, ZNF602P, AC018463.5, BEND2, STRC, STMND1, ACTG1P9, WNT9B, PTCHD1, LYL1, CEACAM22P, CRX, PRAMEF19, PCDHGA8, FUT6,
CD300LD, AC005176.2, MCFD2P1, SAR1A, RP11-849H4.2, CCDC27, PTGES3L, ATP5F1EP2, RHEX, SCIMP, ST13P15, MARCKSL1P2, CDH17, PSME2P2, CASP16P, HCAR1, ZNF345, ANGPT4, RP11-153I24.5, TBX6, IZUMO2, RPL35AP21, CTD-2547L16.3, ZNF713, CTD-3035D6.1,
TASL, RP11-270M14.1, NCMAP, FAM9B, FCAR, KCNC2, HAP1, HMGB1P39, TRIM73, SLC28A2, RP11-1006G14.3, TAS2R4, MINAR2, SLC22A11, ZNF385C, CABP4, CDH18, RP11-391L3.5, KRTAP9-6, PSAT1P4, TLR10, OLA1P2, PRXL2C, ZIM3, PHKG1,
ATP1B4, VSIG1, CHP1, MAPDA, Z97634.3, AC010886.2, CRTAM, DHODH, TMEM130, SIGLEC11, PRAM1, SYNE4, RP11-44F14.1, RP11-310N16.1, UBE2NP1, SLC9B1, SLC30A2, DNASE1L3, FAM227A, RP11-450H5.3, SLC47A1, GPR82, SLC5A5, PSMG2, NCR1,
RSPH10B2, ZNF785, SRARP, PDZD7, NYAP2, MOBP, FBXO4, PLA2G2C, GAPDHP72, DEPDC4, EXD1, SMIM31, AL360294.1, HNRNPA1P22, ADAM3A, RFFL, HRH4, GLRA3, ZNF599, AF013593.1, LY6G5C, BRDT, XKR5, RP11-266I3.1, TMEM213,
MKRN9P, DNAJC5B, RPL21P111, RP1-296G17.3, FLT3LG, CDC20B, HMGB1P8, PRR23C, HMGN1P19, PRR19, KLHL26, AL354828.1, BEAN1, IL12RB1, TMBIM4, MORF4L1, NUGGC, KLB, NR5A2, TPK1, OTUD6A, ARF6, SLAMF6, FTLP3, ZNF556

Transcription factor: ZNF563 (zinc finger protein 563)
